# cone-rod dystrophy 9

Organism: Xenopus tropicalis
Source: Alliance of Genome Resources disease annotations
Evidence codes: IEA electronic annotation

A cone-rod dystrophy that has material basis in homozygous or compound heterozygous mutation in the ADAM9 gene on chromosome 8p11.

Associated genes (1):
- adam9 (ADAM metallopeptidase domain 9): implicated via orthology, IEA based on ADAM9 (Hsa), Adam9 (Mmu)

Identifier: DOID:0111020
Synonyms: ADAM9-related condition; CORD9
Parent terms: is a cone-rod dystrophy
